Organism: Homo sapiens
Source: miEAA, miRPathDB GO Biological process mature

microRNAs (1):
hsa-miR-376c-3p

microRNA set: cellular glucuronidation
